# diabetes mellitus, type 2; insulin resistance

Organism: Homo sapiens
Source: Harmonizome dataset GAD Gene-Disease Associations
Set type: disease
Association: gene-disease associations curated from genetic association studies
Measurement: genetic association by data aggregation from genome-wide association and other genetic association studies

disease cluster belonging to disease group metabolic (Genetic Association Database)

Genes (20):
- TCF7L2 (transcription factor 7 like 2)
- CDKAL1 (CDKAL1 threonylcarbamoyladenosine tRNA methylthiotransferase)
- CDKN2A (cyclin dependent kinase inhibitor 2A)
- GCK (glucokinase)
- PPARG (peroxisome proliferator activated receptor gamma)
- SIRT1 (sirtuin 1)
- G6PC2 (glucose-6-phosphatase catalytic subunit 2)
- IDE (insulin degrading enzyme)
- HHEX (hematopoietically expressed homeobox)
- SCARB1 (scavenger receptor class B member 1)
- CDKN2B (cyclin dependent kinase inhibitor 2B)
- HNF1A (HNF1 homeobox A)
- LIPC (lipase C, hepatic type)
- MCHR1 (melanin concentrating hormone receptor 1)
- MTNR1B (melatonin receptor 1B)
- IGF2BP2 (insulin like growth factor 2 mRNA binding protein 2)
- COX7A1 (cytochrome c oxidase subunit 7A1)
- RETN (resistin)
- APPL1 (adaptor protein, phosphotyrosine interacting with PH domain and leucine zipper 1)
- SLC30A8 (solute carrier family 30 member 8)
